# glutathione biosynthetic process

Organism: Candida albicans SC5314
Source: Gene Ontology annotations
Aspect: biological process
Evidence codes: IBA biological aspect of ancestor; IMP mutant phenotype

The chemical reactions and pathways resulting in the formation of glutathione, the tripeptide glutamylcysteinylglycine, which acts as a coenzyme for some enzymes and as an antioxidant in the protection of sulfhydryl groups in enzymes and other proteins.

Genes annotated directly (2):
- GCS1 (glutamate--cysteine ligase): acts upstream of or within, IMP PMID:14706824 | involved in, IBA
- GSH2 (glutathione synthase): involved in, IBA

Identifier: GO:0006750
Synonyms: glutathione anabolism; glutathione biosynthesis; glutathione formation; glutathione synthesis
Parent terms: is a glutathione metabolic process; is a nonribosomal peptide biosynthetic process; is a modified amino acid biosynthetic process; is a sulfur compound biosynthetic process
